Organism: Homo sapiens
Source: Harmonizome dataset GO Biological Process Annotations 2025
Set type: biological process
Association: gene-biological process associations from curated gene annotations
Measurement: association by literature curation

Genes (21):
- DCHS1 (dachsous cadherin-related 1)
- AMOT (angiomotin)
- SAV1 (salvador family WW domain containing protein 1)
- TEAD3 (TEA domain transcription factor 3)
- WWTR1 (WW domain containing transcription regulator 1)
- WWC2 (WW and C2 domain containing 2)
- TEAD1 (TEA domain transcription factor 1)
- MOB1A (MOB kinase activator 1A)
- TEAD2 (TEA domain transcription factor 2)
- STK24 (serine/threonine kinase 24)
- AMOTL1 (angiomotin like 1)
- WWC3 (WWC family member 3)
- MOB1B (MOB kinase activator 1B)
- FAT4 (FAT atypical cadherin 4)
- LATS1 (large tumor suppressor kinase 1)
- STK4 (serine/threonine kinase 4)
- YAP1 (Yes1 associated transcriptional regulator)
- LATS2 (large tumor suppressor kinase 2)
- AMOTL2 (angiomotin like 2)
- TEAD4 (TEA domain transcription factor 4)
- WWC1 (WW and C2 domain containing 1)

Set: hippo signaling
The series of molecular signals mediated by the serine/threonine kinase Hippo or one of its orthologs. In Drosophila, Hippo in complex with the scaffold protein Salvador (Sav), phosphorylates and activates Warts (Wts), which in turn phosphorylates and inactivates the Yorkie (Yki) transcriptional activator. The core fly components hippo, sav, wts and mats are conserved in mammals as STK4/3 (MST1/2), SAV1/WW45, LATS1/2 and MOB1. (Gene Ontology, GO_0035329)
Link: http://amigo.geneontology.org/amigo/term/GO:0035329
